Gene set: decreased liver iron level
Species: Mus musculus (genes given as human orthologs)
Database: Harmonizome dataset MPO Gene-Phenotype Associations
Description: reduction in the amount of iron present in the liver tissue (Mammalian Phenotype Ontology, MP_0008743)
Link: http://www.informatics.jax.org/searches/Phat.cgi?id=MP:0008743
Set type: phenotype
Association: gene-phenotype associations from phenotyping studies of knockout mice
Measurement: association by various assays depending on phenotype

Genes (7):
SLC11A2 CYBRD1 FBXL5 TFRC TMPRSS6 SLC31A1 SLC40A1
